Disease: hyperekplexia 4
Species: Rattus norvegicus
Database: Rat Genome Database disease ontology annotations
Description: A hyperekplexia that is characterized by extreme hypertonia, stiff and rigid appearance and that has material basis in homozygous mutation in the ATAD1 gene on chromosome 10q23.
Identifier: DOID:0080581
Synonyms: ATAD1-related condition; HKPX4
Parent terms: is a autosomal recessive disease; is a hyperekplexia
Evidence codes: ISO sequence orthology

Genes annotated directly (1):
- Atad1 (ATPase family, AAA domain containing 1): ISO from OMIM; ISO from ClinVar PMID:25741868
